Disease: autosomal recessive osteopetrosis 3
Species: Xenopus tropicalis
Database: Alliance of Genome Resources disease annotations
Description: An osteopetrosis characterized by autosomal recessive inheritance that has material basis in homozygous or compound heterozygous mutation in the CA2 gene on chromosome 8q21.
Identifier: DOID:0110941
Synonyms: autosomal recessive osteopetrosis 3 with renal tubular acidosis; carbonic anhydrase 2 deficiency; carbonic anhydrase II deficiency; Guibaud Vainsel syndrome; marble brain disease; OPTB3
Parent terms: is a autosomal recessive disease; is a osteopetrosis; is a renal tubular acidosis; is a urea cycle disorder
Evidence codes: IEA electronic annotation

Associated genes (1):
- ca2 (carbonic anhydrase 2): implicated via orthology, IEA based on CA2 (Hsa), Ca2 (Mmu)
